Organism: Xenopus tropicalis
Source: Xenbase phenotype annotations

Genes whose perturbation gives this phenotype (2):
- trabd2a (TraB domain containing 2A): morpholino injection PMID:22726442
- wnt8a (Wnt family member 8A): mRNA injection PMID:22726442

Phenotype: absent cement gland
Absence of cement gland.
Identifier: XPO:0103273
Synonyms: missing cement gland
